Organism: Homo sapiens
Source: ChEA3, GTEx co-expression library
Content: the 300 genes whose expression follows the factor's most closely across GTEx samples

Co-expressed genes (300):
ZNF701, ZNF669, ZNF699, ZNF224, ZNF155, APAF1, ZNF230, ZNF417, ZNF557, ZNF597, SMCR8, SCLT1, SERPINE3, KLLN, ZNF14, GTF2H2C, CDC40, CXorf38, ZNF484, ZNF490, PIGB, SLFN12, ASB7, NIN, NPAT,
KIAA0825, TMEM260, BOD1L1, ZNF852, NSUN3, ZNF45, TIRAP, KIN, DCLRE1C, LHX4, TRDMT1, ZNF674, ING3, BICRAL, SLC7A6OS, ZNF81, STAG2, CEP120, ZNF845, ZNF136, ARSG, RNF111, ZNF350, RAB8B, TRIM34,
WASHC2C, NHSL2, ZBTB24, TMPPE, CSGALNACT2, FBXO38, GRB2, METTL4, TLR6, RSBN1, VIM-AS1, ZNF763, ZNF397, HPS3, ENTPD1-AS1, ACTR2, WASHC4, ZNF93, UBR5-DT, IFNAR2, SP110, RILPL2, MR1, ZNF222, DDX6,
HMGN4, POT1, CAP1, DOK1, STK4, TLR1, TASL, RAB3GAP2, TRIQK, EXO5, LCP1, SLC25A40, TYW5, PTPN22, RNASEL, SLC35E2A, PIGBOS1, DLEU2, ZNF148, ANKRD44, ZKSCAN7, ZNF225, PTEN, PLEKHM3, CREB1,
MOB3A, MSL3, TTC9C, AP5B1, DCP2, CARD8-AS1, ZNF808, CYB5R4, SLC71A3P, AKAP10, INE1, SHOC2, XRN2, GPR132, TPK1, VHL, ST3GAL2, LYN, CWC22, ZNF333, ERICH1, CWF19L1, ZNF264, SRBD1, GNL3L,
LAT2, LINC00954, HELB, PCNX1, CGAS, ABHD13, NAA60, ZNF619, ACAP2, CD53, PLXNC1, ZNF799, DCLRE1B, ZBTB34, ZCCHC7, PIK3CG, SNAP23, LINC01410, RP2, ARID3A, ZNF665, ZNF813, GPR65, RECQL, TOP3A,
SRGN, PIK3CD, ALPK1, MOB1A, CNN2, STAT5B, LINC01547, USP4, ZNF319, PARP11, ZNFX1, RNF2, IL17RA, NSMAF, TOR1A, TRIM56, VCPIP1, WIPF1, MX2, ZFP69, STK17B, IRAK3, NCKAP1L, TAF2, ARPC5,
ZNF791, RINL, EVI2B, MAP3K3, FOXN2, ARL11, PIK3C3, GNAT2, LAPTM5, ST8SIA4, POLK, RAC2, TRIM21, CCDC32, TUBGCP3, RPL32P3, BNIP2, ZNF780A, PHC3, HACD4, GPR141, ZNF322, C16orf54, TMEM106A, BIN3,
TSPOAP1-AS1, QTGAL, NMI, TNFRSF9, TRIM22, ZNF169, FNIP1, PIK3CD-AS1, LINC00528, TCP11L1, ERCC6L2, CD58, ZNF625, IL16, PIAS1, CSF2RB, TLR4, NAIP, PMS2P3, TLR8, FPR2, MAPK14, RBBP5, TTN-AS1, ENTPD1,
ASTE1, ASB16-AS1, MICB, RBM27, EIF2AK2, GTF2H2, MANBA, SCAF11, TRIM38, ZBTB2, SNX20, PTPRC, TREML2, UTP23, MIS18BP1, BTK, CTBS, PAXIP1-AS2, GCA, FADD, ZEB1-AS1, FGR, PPP1R18, PHF20L1, NME6,
IRF2, SLA, ADCY7, CDC73, CELF2, ZNF26, MKNK1-AS1, ALOX12-AS1, VPS13B, PAK2, ZNF564, ZNF773, PGS1, TENT2, ARHGDIB, CHUK, SMCHD1, TRAPPC11, CRLF3, PPP1R3D, ECD, NLRP12, GEMIN7-AS1, DOK3, IRAK4,
FCGR2A, SAMSN1, E2F3, RBM22, P2RY8, MED30, STAG1, CFLAR-AS1, SASH3, ZNF180, RGS18, ZFP69B, CEP135, ITGA4, PPM1M, NLRC4, GMEB1, IL18RAP, NCF2, ZNF66, UBXN7, RIPOR2, RGS19, ADAM10, M6PR

Transcription factor: ZNF611 (zinc finger protein 611)
